GOBP_NEGATIVE_REGULATION_OF_AUTOPHAGY
Mus musculus, MSigDB 2026.2.Mm, GO biological process

negative regulation of autophagy

Exact source: GO:0010507

Members (103):
- Adra1a (adrenergic receptor, alpha 1a)
- Akt1 (Akt serine/threonine kinase 1)
- Bcl2 (B cell leukemia/lymphoma 2)
- Becn1 (beclin 1, autophagy related)
- Bmf (BCL2 modifying factor)
- Btrc (beta-transducin repeat containing protein)
- Clec16a (C-type lectin domain family 16, member A)
- Cptp (ceramide-1-phosphate transfer protein)
- Csnk1a1 (casein kinase 1, alpha 1)
- Ctsa (cathepsin A)
- Cul1 (cullin 1)
- Dap (death-associated protein)
- Dapl1 (death associated protein-like 1)
- Deptor (DEP domain containing MTOR-interacting protein)
- Egfr (epidermal growth factor receptor)
- Ehmt2 (euchromatic histone lysine N-methyltransferase 2)
- Eif4g1 (eukaryotic translation initiation factor 4, gamma 1)
- Eif4g2 (eukaryotic translation initiation factor 4, gamma 2)
- Ep300 (E1A binding protein p300)
- Erfe (erythroferrone)
- Fbxl4 (F-box and leucine-rich repeat protein 4)
- Fez1 (fasciculation and elongation protein zeta 1)
- Fez2 (fasciculation and elongation protein zeta 2)
- Foxk1 (forkhead box K1)
- Foxk2 (forkhead box K2)
- Gata4 (GATA binding protein 4)
- Golga2 (golgin A2)
- Hdac6 (histone deacetylase 6)
- Herc1 (HECT and RLD domain containing E3 ubiquitin protein ligase family member 1)
- Hmox1 (heme oxygenase 1)
- Htra2 (HtrA serine peptidase 2)
- Il10 (interleukin 10)
- Il10ra (interleukin 10 receptor, alpha)
- Il3 (interleukin 3)
- Kdm4a (lysine (K)-specific demethylase 4A)
- Klhl22 (kelch-like 22)
- Lamtor1 (late endosomal/lysosomal adaptor, MAPK and MTOR activator 1)
- Lep (leptin)
- Lepr (leptin receptor)
- Lrrk2 (leucine-rich repeat kinase 2)
- Lypla1 (lysophospholipase 1)
- Lzts1 (leucine zipper, putative tumor suppressor 1)
- Mapk3 (mitogen-activated protein kinase 3)
- Mcl1 (myeloid cell leukemia sequence 1)
- Mlst8 (MTOR associated protein, LST8 homolog (S. cerevisiae))
- Mtm1 (X-linked myotubular myopathy gene 1)
- Mtmr9 (myotubularin related protein 9)
- Mtor (mechanistic target of rapamycin kinase)
- Nampt (nicotinamide phosphoribosyltransferase)
- Npc1 (NPC intracellular cholesterol transporter 1)
- Nrbp2 (nuclear receptor binding protein 2)
- Nupr1 (nuclear protein transcription regulator 1)
- Phf23 (PHD finger protein 23)
- Pink1 (PTEN induced putative kinase 1)
- Poldip2 (polymerase (DNA-directed), delta interacting protein 2)
- Pptc7 (PTC7 protein phosphatase homolog)
- Ptk2 (PTK2 protein tyrosine kinase 2)
- Ptpn22 (protein tyrosine phosphatase, non-receptor type 22 (lymphoid))
- Qsox1 (quiescin Q6 sulfhydryl oxidase 1)
- Rasip1 (Ras interacting protein 1)
- Rbx1 (ring-box 1)
- Rheb (Ras homolog enriched in brain)
- Rnf41 (ring finger protein 41)
- Rnf5 (ring finger protein 5)
- Rps6kb1 (ribosomal protein S6 kinase B1)
- Rptor (regulatory associated protein of MTOR, complex 1)
- Rraga (Ras-related GTP binding A)
- Rragb (Ras-related GTP binding B)
- Rragc (Ras-related GTP binding C)
- Rragd (Ras-related GTP binding D)
- Rubcn (RUN domain and cysteine-rich domain containing, Beclin 1-interacting protein)
- Scfd1 (Sec1 family domain containing 1)
- Sec22b (SEC22 homolog B, vesicle trafficking protein)
- Sirt2 (sirtuin 2)
- Slc7a5 (solute carrier family 7 (cationic amino acid transporter, y+ system), member 5)
- Smcr8 (Smith-Magenis syndrome chromosome region, candidate 8 homolog (human))
- Snca (synuclein, alpha)
- Snrnp70 (small nuclear ribonucleoprotein 70 (U1))
- Stat3 (signal transducer and activator of transcription 3)
- Stk38l (serine/threonine kinase 38 like)
- Syk (spleen tyrosine kinase)
- Tbc1d14 (TBC1 domain family, member 14)
- Tigar (Trp53 induced glycolysis regulatory phosphatase)
- Tmem39a (transmembrane protein 39a)
- Tnfaip3 (tumor necrosis factor, alpha-induced protein 3)
- Tpt1 (tumor protein, translationally-controlled 1)
- Trem2 (triggering receptor expressed on myeloid cells 2)
- Trim25 (tripartite motif-containing 25)
- Trim27 (tripartite motif-containing 27)
- Trp53 (transformation related protein 53)
- Tsc1 (TSC complex subunit 1)
- Tsc2 (TSC complex subunit 2)
- Tspo (translocator protein)
- Ubqln4 (ubiquilin 4)
- Usp30 (ubiquitin specific peptidase 30)
- Usp36 (ubiquitin specific peptidase 36)
- Usp7 (ubiquitin specific peptidase 7)
- Vhl (von Hippel-Lindau tumor suppressor)
- Vps13c (vacuolar protein sorting 13C)
- Washc1 (WASH complex subunit 1)
- Wdr6 (WD repeat domain 6)
- Wnk1 (WNK lysine deficient protein kinase 1)
- Zkscan3 (zinc finger with KRAB and SCAN domains 3)
